Organism: Mus musculus
Source: RegNetwork

Targets (18):
Cd74, Ciita, H2-Aa, H2-Ab1, H2-DMa, H2-DMb1, H2-DMb2, H2-Ea, H2-Eb1, H2-Oa, H2-Ob, Hdac4, Hdac5, Hoxc12, Raf1, Rfx5, Rfxap, Vax2

Regulator: Rfxank (regulatory factor X-associated ankyrin-containing protein)
